Organism: Homo sapiens
Source: Orphanet rare diseases and associated genes

Associated genes (1):
- IRF4 (interferon regulatory factor 4): disease-causing germline mutation(s), PMID:36917008

Disease: Combined immunodeficiency with early gray hairing
Identifier: ORPHA:726452
Parent terms: is a Genetic hypopigmentation of the skin; is a Combined immunodeficiency with low immunoglobulins and normal B cells
